Disease: split hand-foot malformation 1
Species: Homo sapiens
Database: Rat Genome Database disease ontology annotations
Description: A split-hand/foot malformation that has material basis in contiguous gene mutations caused by deletion, duplication, or rearrangement of chromosome 7q21.3 involving the DSS1, DLX5, and DLX6 genes and possible regulatory elements in the region.
Identifier: DOID:0090021
Synonyms: DLX6-RELATED CONDITION; SHFD1; SHFM1; SHSF1; split-hand/foot malformation 1 with or without deafness; split hand foot deformity 1
Parent terms: is a autosomal dominant disease; is a split hand-foot malformation
Evidence codes: IAGP association of genotype and phenotype; ISS sequence or structural similarity

Genes annotated directly (2):
- DLX6 (distal-less homeobox 6): ISS from MouseDO
- DLX5 (distal-less homeobox 5): IAGP from ClinVar; IAGP from OMIM; IAGP from ClinVar PMID:25741868; 1 more
